# fragile X-associated tremor/ataxia syndrome

Organism: Homo sapiens
Source: Alliance of Genome Resources disease annotations
Evidence codes: IAGP association of genotype and phenotype; IEA electronic annotation; IMP mutant phenotype

A X-linked hereditary ataxia that is characterized by adult-onset progressive intention tremor and gait ataxia, has material basis in expanded trinucleotide repeat of the FMR1 gene that results in a toxic gain of function of FMR1 RNA.

Associated genes (1):
- FMR1 (fragile X messenger ribonucleoprotein 1): implicated via orthology, IEA based on Fmr1 (Mmu) | implicated, IMP PMID:15876460; IAGP

Identifier: DOID:0050879
Synonyms: Fragile X Tremor Ataxia Syndrome; FXTAS; FXTAS syndrome
Parent terms: is a X-linked hereditary ataxia; is a fragile X syndrome; is a Tremor
